Disease: Xq27.3q28 duplication syndrome
Species: Homo sapiens
Database: Orphanet rare diseases and associated genes
Description: Xq27.3q28 duplication syndrome is a recently described syndrome characterized by short stature, hypogonadism, developmental delay and facial dysmorphism.
Identifier: ORPHA:261483
Parent terms: is a Partial duplication of the long arm of chromosome X syndrome

Associated genes (1):
- FMR1 (fragile X messenger ribonucleoprotein 1): role in the phenotype, PMID:19844254
